Enterococcus hirae ATCC 9790: curated Gene Ontology annotations
Source: UniProt-GOA
Evidence codes: IPI physical interaction

identical protein binding (molecular function, GO:0042802)
- ntpK (V-type sodium ATPase subunit K): enables, IPI with UniProtKB:P43457 PMID:18559856; enables, IPI with UniProtKB:P43457 PMID:21813759

protein binding (molecular function, GO:0005515)
- ntpA (V-type sodium ATPase catalytic subunit A): enables, IPI with UniProtKB:Q08637 PMID:23334411
- ntpB (V-type sodium ATPase subunit B): enables, IPI with UniProtKB:Q08636 PMID:23334411
